Coxsackievirus A12 VP1 protein
Homo sapiens, Enrichr library Virus-Host PPI P-HIPSTer 2020

Set type: human proteins that interact, or are predicted to interact, with a virus or viral protein
Resource: http://phipster.org/

Genes (45):
- STAT1 (signal transducer and activator of transcription 1)
- CD8A (CD8 subunit alpha)
- SFN (stratifin)
- GRB2 (growth factor receptor bound protein 2)
- EP300 (EP300 lysine acetyltransferase)
- SRC (SRC proto-oncogene, non-receptor tyrosine kinase)
- DIAPH1 (diaphanous related formin 1)
- SMARCA2 (SWI/SNF related BAF chromatin remodeling complex subunit ATPase 2)
- FASLG (Fas ligand)
- GSK3B (glycogen synthase kinase 3 beta)
- FMNL1 (formin like 1)
- SRPK2 (SRSF protein kinase 2)
- VCP (valosin containing protein)
- CSNK2A1 (casein kinase 2 alpha 1)
- UBC (ubiquitin C)
- LILRB1 (leukocyte immunoglobulin like receptor B1)
- NPM1 (nucleophosmin 1)
- ARRB2 (arrestin beta 2)
- RAD23B (RAD23 nucleotide excision repair protein B)
- SMARCA4 (SWI/SNF related BAF chromatin remodeling complex subunit ATPase 4)
- BRCA1 (BRCA1 DNA repair associated)
- YWHAZ (tyrosine 3-monooxygenase/tryptophan 5-monooxygenase activation protein zeta)
- APP (amyloid beta precursor protein)
- ATM (ATM serine/threonine kinase)
- BAG3 (BAG cochaperone 3)
- PFAS (phosphoribosylformylglycinamidine synthase)
- YWHAQ (tyrosine 3-monooxygenase/tryptophan 5-monooxygenase activation protein theta)
- ARHGEF4 (Rho guanine nucleotide exchange factor 4)
- YWHAE (tyrosine 3-monooxygenase/tryptophan 5-monooxygenase activation protein epsilon)
- JAK2 (Janus kinase 2)
- ITGA4 (integrin subunit alpha 4)
- UBD (ubiquitin like modifier D)
- VARS1 (valyl-tRNA synthetase 1)
- EZR (ezrin)
- SIRT1 (sirtuin 1)
- DAXX (death domain associated protein)
- FN1 (fibronectin 1)
- SQSTM1 (sequestosome 1)
- YWHAB (tyrosine 3-monooxygenase/tryptophan 5-monooxygenase activation protein beta)
- YWHAG (tyrosine 3-monooxygenase/tryptophan 5-monooxygenase activation protein gamma)
- ESR1 (estrogen receptor 1)
- TRIM28 (tripartite motif containing 28)
- STAT3 (signal transducer and activator of transcription 3)
- VCAM1 (vascular cell adhesion molecule 1)
- YWHAH (tyrosine 3-monooxygenase/tryptophan 5-monooxygenase activation protein eta)
